Relations of Homo sapiens RPS10P5 in curated interaction databases, through Pathway Commons

RPS10P5 interacts with AGO4 (IntAct/BioGRID) [PMID 19167051]; ANLN (BioGRID) [PMID 31586073]; AURKB (BioGRID) [PMID 31586073]; CDC14B (BioGRID) [PMID 27432908]; DUSP5 (BioGRID) [PMID 28675297]; ECT2 (BioGRID) [PMID 31586073]; FAN1 (BioGRID) [PMID 27432908]; HEXIM1 (BioGRID) [PMID 29845934]; JUN (IntAct) [PMID 25609649]; KIF14 (BioGRID) [PMID 31586073]; KIF20A (BioGRID) [PMID 31586073]; LARP7 (BioGRID) [PMID 29845934]; MEPCE (BioGRID) [PMID 29845934]; MRPL53 (BioGRID) [PMID 22939629]; MTMR7 (BioGRID) [PMID 27432908]; NAP1L1 (BioGRID) [PMID 22939629]; NDUFA7 (BioGRID) [PMID 22939629]; NFKB1 (IntAct) [PMID 25609649]; NQO1 (BioGRID) [PMID 22939629]; PLEKHA4 (BioGRID) [PMID 31091453]; PRC1 (BioGRID) [PMID 31586073]; PTP4A1 (BioGRID) [PMID 27432908]; PTPN6 (BioGRID) [PMID 27432908, 28675297]; RECQL4 (BioGRID) [PMID 29229926]; RICTOR (BioGRID) [PMID 35973513].
RPS10P5 interacts with RNGTT (BioGRID) [PMID 27432908]; RPL14 (BioGRID) [PMID 22939629]; RPL15 (BioGRID) [PMID 22939629]; RPL17 (BioGRID) [PMID 22939629]; RPL18 (BioGRID) [PMID 22939629]; RPL18A (BioGRID) [PMID 22939629]; RPL21 (BioGRID) [PMID 22939629]; RPL23A (BioGRID) [PMID 22939629]; RPL24 (BioGRID) [PMID 22939629]; RPL37A (BioGRID) [PMID 22939629]; RPL5 (BioGRID) [PMID 22939629]; RPL6 (BioGRID) [PMID 22939629]; RPLP0P6 (BioGRID) [PMID 22939629]; RPS11 (BioGRID) [PMID 22939629]; RPS16 (BioGRID) [PMID 22939629]; RPS23 (BioGRID) [PMID 22939629]; RPS24 (BioGRID) [PMID 22939629]; RPS26 (BioGRID) [PMID 22939629]; RPS27A (BioGRID) [PMID 22939629]; RPS3 (BioGRID) [PMID 22939629]; RPS4X (BioGRID) [PMID 22939629]; RUFY1 (BioGRID) [PMID 36282215]; RYBP (IntAct) [PMID 34316702]; SLC25A5 (BioGRID) [PMID 22939629]; SPDL1 (BioGRID) [PMID 30258100].
RPS10P5 interacts with SRPRB (BioGRID) [PMID 22939629]; TRIM67 (BioGRID) [PMID 36215168]; UBE2M (BioGRID) [PMID 28581483]; WDR77 (BioGRID) [PMID 28977470].